Organism: Homo sapiens
Source: Enrichr library Jensen TISSUES (part 4 of 5)
Set type: genes or proteins expressed in a tissue or cell type
Resource: http://tissues.jensenlab.org/

Genes, continued:
STX6 ANKRD12 LRIG1 NAA60 SOAT2 WDR31 CD34 USF3 DLG3 TCEAL2 BLNK ITGA9 IL10 MRPS33 OPN3 RBFOX2 ZFYVE1 DCHS2 MELTF GOT1L1 CNN3 MUC3A COG7 LYSMD2 STARD13
LPCAT3 RHAG HDHD2 MXRA8 VAMP5 EMILIN1 TFPI2 STMN2 SPART FOXJ2 IFT54 KCNA3 ZNHIT3 RHOV AP1G2 LENG8 LRP5 SPRYD4 NUP37 LNPEP RFXAP VIL1 C2CD2 GATA3 ZC3HC1
CCDC74B RHBDF1 ATF7IP ZNF503 SLC45A3 POMGNT2 GRAPL AP1M2 AP1S3 PLA2G5 AGRN BOLA2 BASP1 SYPL2 TIPRL H2AC12 TSEN2 TRPM1 PARP9 INTS6L SERINC5 DNASE2 LOC101060440 SLC6A9 OR10X1
GSDMA MYO15A ADSS1 CENPS-CORT KHDC4 C1QTNF1 ARHGAP19 FAM193B EDC3 NEK4 PRKCA ACTR5 SNX3 SAC3D1 PPP1R3C BCL2L13 KLF16 GET1 OSBPL9 PSMC5 CHRNA7 IL13RA2 PIM1 MTHFD2L PIAS2
FBXO4 RPS27L BCAT2 H3C13 TOR1B ATG14 TMEM117 TMC1 STEAP3 TMC4 NHEJ1 PPIP5K2 DMRTC2 NXF2 TESMIN VIPR2 GJA1 REV1 POLR2G PELI1 PACC1 MED25 H2BC14 LOC100996643 ABL1
SDCCAG8 USH1C FADS1 H2AC8 E7EMW9 LYPD3 HSPBP1 TNFSF13 KRABD4 ATP2B1 FURIN SLC39A3 PDGFRB SUN1 MRGPRX2 PES1 RNASE4 GSTT2B EML6 RPH3A STMN1 UBE3A NCKAP5L EIF2S1 POLK
ASAH1 RPL24 SAMM50 AWAT1 UBQLNL ANKRD50 SLC68A1 PNPLA2 ARMCX3 NUP54 YWHAH RGS14 ATP6V1B1 DKFZP666M039 DNAJC17 TASOR2 KRT12 SMUG1 CDKL3 LINC01548 SAP130 FBXO3 MRM3 NSMCE2 LEFTY1
KCNH6 TRIM9 ZSCAN25 USE1 ARPIN PRKCZ AGPAT2 PTPN22 DVL1 TAP1 DYNC1LI1 KIF22 ULK1 PLXNB2 EPOR PDCL2 C2 STOML1 GPC2 ZNF451 NDUFA8 ZNF385D TRIM36 SMARCD3 BCL7C
KRTAP4-2 H3C1 GOLGA6L2 KHDRBS2 POGLUT2 EHMT1 CDRT15 MUC6 NF2 ARHGDIG C15orf61 ZNF630 ZNF594 RAB9A STOML2 MSANTD3 CALML3 ZNF782 SLC37A3 DNM2 LAG3 ZNF208 MT-ND4 KPRP CCDC136
PIGK ERP29 FUT8 GLRX3 TNF JOSD2 NELFCD GADD45B TMED10 POLD4 GLIS2 ZNF365 CCL4L1 PDZD11 NDUFAF7 HSPBAP1 NECTIN1 SPIN2B POLD2 HLA-DMB LIMK2 IRF4 CCDC70 RAB42 ASPH
CIMIP2C PFDN6 MAGEB10 ITGAX TAGLN2 OR8U3 ZNF813 ABRA CCDC14 PHPT1 SERTAD2 SCML2 BIK PABPC1L2A TDRD6 MMAB B3GLCT B3GALT5 NIT1 DCAF8L1 FNBP1 KL WDCP SMARCB1 TMEM267
PPP1R35 POPDC3 NUMB FMN2 MYPOP NKAIN4 NYNRIN CCDC159 WDR37 C3orf36 HAT1 ALDH3A2 PIGL COXFA4 TRIP13 POLR2C ACADVL HLTF ABLIM3 RXYLT1 DNAJC16 MEAK7 MYLIP WRAP73 ADRB1
MINK1 KIR2DL2 MYO10 TRPM7 GATAD2A TMEM245 CENPE PAPPA RBMX RSPO3 SF3B6 URGCP FAM9B NKD1 IARS1 BTN3A1 SLCO5A1 HEPACAM E9PPY9 KRT16 PYURF LGALS9 GNB4 FNDC1 DNASE2B
PPIAL4G ARFGAP3 ST8SIA5 CD248 PKP1 ANLN DLGAP4 FAXC CSN2 AFP NCOR1 SEZ6L PMPCA FGD4 SCAF11 EHF PIF1 FUZ MOB2 PPP1R14B CNTN4 C15orf40 ANKS1A DOC2B NUTM2A
TMEM9B TTLL6 NFATC2IP CAPZB PTPN20 FRMD5 BTC SYPL1 NRXN3 MRGBP CEMIP2 ZFHX2 EGLN3 TSPO SLC25A36 OR5L1 PIAS4 STEEP1 CA8 APBB1 CD74 SPTY2D1 SKA1 FUS RPP38
RMI2 EPGN PHF11 TM4SF19 LRP3 FBXL7 AMIGO2 GOLM2 RAB2B FOXN3 DNLZ SAMD15 UBIAD1 ZNF841 ACTR3B ZDHHC14 OR51G1 KMT2A EVPLL RERE DUSP22 TUBB ART4 KALRN SNTN
GOLGA8N RNF185 LAMTOR2 SHFL HPS5 FAM120A2P SLC16A5 PAPLN UGGT2 NDUFAF3 RPS4Y2 FABP12 SLC52A1 SPX CHUK NCOA7 GALNT15 NOP9 CPNE4 CEP131 PRPS1L1 ANKRD7 CFAP43 PTPRO WDSUB1
TMEM35A STARD8 NPM3 IFT88 RNF213 PTAR1 PGCKA1 SEC16A LSAMP BEX4 TADA3 CEBPD OPA1 LIPC TCP1 REPS2 SYP MFAP5 LRRC10 CAPN6 ENTPD4 CYREN CES2 WNT5B SARNP
B4GALT3 SOCS6 CRPPA ZNF738 GAL3ST4 HMG20A EPB41L4B CSAD CEACAM18 DENND1C SNX22 ALDH1L2 ABCC11 RTN2 TP53BP2 SKIL SLC25A3 ADAM19 PRKD3 TMEM216 LTAP1 CAMK1D ZNF677 GDI2 NSUN3
CCDC186 F13A1 RPS6KA2 DCTN5 PDXP SKIDA1 SLC22A1 ZNF524 HSD17B6 PBX1 COL8A2 GRAMD2B EIF5B BRDT RNF212 DNTT CRNN ARHGAP44 TRABD GRIA2 ANKRD17 NTPCR APOBEC2 THAP8 Q9UHS9
LRFN5 PIP5K1B LYG1 MAD2L1BP FAM86C1P RAB39A VPS13D REPS1 TMEM175 PITPNM2 ABCC10 AKAP10 ZNF611 ARL5C TCEANC2 NMUR1 RPL19 MUC2 H3-5 CCDC73 IRF2BPL SAMTOR SDE2 LRRC15 C4orf33
HIRIP3 SYNJ1 LOC101060360 BLOC1S1 KLF9 CSMD3 MSRA IGF2BP3 INPP5D RTF2 GSR GPSM1 REP15 FGFBP3 PDLIM5 DDR2 TMEM98 EVA1C PDXDC1 PEAR1 HOXC11 NPR1 THOC1 STK11IP UQCRC2
PNO1 A0A096LP93 STAT5B CLCA2 SMARCD1 PCDHB7 CCNL2 CNTN5 TEAD4 GOLGA5 COQ4 SLC22A4 DHFR2 SFN DTX2 SCNN1D OR4M2 PGAP4 NUDT6 OR5T2 ERICH6B AGAP7P SELENOM DYNLRB1 CCDC39
NCK2 RHPN2 CNTNAP3 CA2 CCDC83 SERPIND1 NR1D1 CTNNBIP1 PLPP2 OR2W3 FSTL1 C22orf42 SGF29 TXNDC16 CFAP74 TAFA1 TMEM43 RAB32 MYBL2 ZNF230 ASCL3 PRSS21 GRB2 NRK ALKBH6
TPGS1 FRMPD2 MRPS12 SLC9A4 SCGB2B2 XRCC3 ZSWIM5 CFL1 XPNPEP3 FUNDC2 SAP30 ARL4C NLGN4X MTRF1L BCL9 GNMT MYH9 ZKSCAN5 DIABLO WBP1 PRKACG ST8SIA6 DFFA PDIA2 FBXO33
ANKRD49 STYX OPRK1 MCU MIR3667HG TRAF5 VSIG2 EIF3J KRT75 IFT27 CYS1 CYP2W1 CTC1 CYFIP2 POU3F4 LRRN4 DTD2 PXK PRCC ALOX12B SIPA1L3 KCNH8 RASEF ATP5MF NBPF20
PNRC1 VWA1 PRG2 HMGCS1 ADAM33 GNAL CLEC4A CTXN2 TSG101 FST LMCD1 DCTD ELF5 C14orf132 HAUS5 GNA13 ZFP69B NIBAN2 KCTD12 MBNL1 CYP2A13 COMMD4 MSH6 TBX4 AOAH
SSMEM1 NOX3 COL5A3 PSEN2 CTAGE1 NCAPG2 REEP6 SBSPON MYG1 SLC35A1 USP39 HIKESHI SACK1D IK SNRNP48 GRIA3 GPR22 GPC3 KIAA0087 SCIMP CCDC141 SART3 CNTNAP3B C9orf78 CPED1
MX2 ITM2A ADAMDEC1 FAM86B2 PCDHB4 ARPC2 FASTKD4 ZNF610 PSEN1 PDE3A ZC3H10 GRB10 REL SHTN1 PDIA3 MYBPHL SYCE2 RAD51C ANKRD18A ACE WDR11 RHD PTF1A TNFRSF1B NUCLEOLIN
ATP6AP1 SPRY4 TST TNFRSF13B SCGB1D2 TCP10L COPS5 CALML4 CACNA1S RRS1 ITK CPSF2 FLG DTD1 SLITRK1 STX8 DDX50 KNL1 ALDH8A1 TRIM63 SCML4 BPHL AGBL4 NXNL2 ZMAT1
CLASP2 LYST TBC1D9B SDHAF1 ANAPC16 LOC100134091 SELENOI LRRC56 SEC62 SELP TBC1D16 MEOX2 FBP2 CBLC ZNF318 PYROXD1 CD28 LMO7 CIAO3 SPINK1 ZNF274 ATP5MC1 SCUBE2 PATL2 MTFR1
XRCC6 RPS25 FAM167B CFAP44 SEPTIN7 MIR1-1HG DOK3 ARHGAP40 ASXL2 NME1 ABCA8 MT-ND4L FRZB HLA-DQA1 PHC1 LOC152586 RABAC1 PXDN CD4 DNAAF2 AGO4 PKIA NAT8 ITFG2 RITA1
ACACA OR13C4 INTS5 LRRC3 OLR1 MAPKBP1 TMEM219 HCST SMIM24 ADD2 CHIT1 CBX8 PSD3 TVP23A MT1X ZBTB10 COX7A2L MEI1 ATP5MC3 H4C14 H3C15 AEBP2 PUS10 FOXF1 DTX4
RAB40A WDR48 AK5 DIP2C CDK2AP1 RTL10 CFHR3 CAT CSK RYK DNAJB7 STK38L CAPN10 ERBB2 ACTR6 PLA2G15 SEMA4D HMX1 SFTPC DCUN1D5 CHL1 CCL21 CBARP BOLA1 USP17L21
SREK1 OTUB2 PITX1 SLC14A2 DIS3L2 ZNF506 ANXA11 HEPH SMARCA1 SERPINA6 HELT TPCN2 PRR23E GKN1 BTG3 TRO ALDH18A1 SMAD7 LCK ZACN GARIN4 PDCD7 PHACTR1 CYTH2 CDK20
GRXCR1 NCAPD2 CALN1 EIF3M PAK2 REC8 AK7 PHF1 STT3A SETX NOC3L NAB1 FCMR CTSZ SSR3 PTPRE GJC3 KBTBD4 TRMT2A ZNF547 NOP10 SH3PXD2A ZEB2 C17orf78 GALNT5
MYO1H KRTAP9-8 RBBP5 ARRDC4 OR2M4 CASP10 AHCY DNAJC19 TRIM46 ZNF43 ANGEL1 SNAP25 SPATA24 GPRASP1 GPC4 EXOC6B PHLDA3 MPC1 PEX5L TFG BARD1 MAP7 CDC42BPB TRAPPC13 OR5T3
ZNF426 PPP1R16B H3BPU6 TBC1D30 NOSIP FBXL20 GXYLT1 ARSD TMEM60 DNAH8 SLC2A4RG PTPRU MTCL1 SLC22A14 HELZ2 TMEM135 C1orf21 TAOK2 QPRT SELENON TAS2R14 KDM5A ASPN LSM14B NAGS
CXCL2 FAM217A CHD2 MIA3 GID4 SLC38A6 ZFAND5 RSAD1 ACTL8 C9orf72 ZNF354A BEND3 CLECL1 HSCB PTPN6 PROSER3 SYNM SLC60A2 EMILIN2 ZNF24 TACC3 F12 IP6K1 CLSTN1 CLSPN
TRPM5 ZNF554 BTNL2 CATIP IP6K3 LIPK TNFRSF1A NMT1 CD55 SFXN4 ZNF526 ZNF507 ARL4A SLC6A16 CASP8 TSPAN2 KRTAP12-4 TTC4 SLC35E1 IFT70B CLK1 DNAJA2 CHPT1 RASAL3 DENND5B
MPZL2 MARK4 SMG7 KCNK17 NDUFAF5 DPP4 PLEKHA8 MAP2K5 COMMD10 SNTG2 AZGP1 LYPLA2 MATCAP1 NFKB1 HAX1 GPR85 MIER1 WDR20 CAPN5 PIGN SLC39A2 CNOT12 SLC35E2B NPIPA1 NCR1
SPAG5 ZNF768 CCDC81 LTV1 ZC3H15 UBL3 DRC5 AFG2A SNPH TBC1D8B DPEP1 NAE1 PLXDC2 SH3BGRL BACH1 ITGA3 EXT2 CHD1L PARVG AKAP5 TAPT1 MYL9 OR8D1 TSPYL2 HABP2
UNKL CHDH HOMEZ MUC7 ATG4A ERCC6L ASS1 MKNK2 ANGPT2 GLG1 CCDC3 CIMAP2 LOC100652824 KPNA2 SLC6A20 SNX9 SPR GOLGA8Q GK SLC25A44 CRTAP RBBP9 GET4 SLC25A38 MED14
TCIM EFCAB7 JMY NOTCH3 TBC1D7 KDM4C ATG4D ARL6IP5 FBH1 GET3 TCEAL8 KPTN TEX15 PAIP2B DPYSL3 TP63 ATP1B4 GOT2 ZNF79 TMEM44 A4GALT FUCA2 MAPK3 UBE2U PTPRF
DYRK1B PSG9 BHLHA15 SRP9 SIRT3 KIAA1671 ANKLE2 PDZD4 NDUFB10 NFKBIZ C1orf141 R3HDM2 TPM2 DIS3 SUPT16H C1orf198 MYO18B PTS PDCD10 SULT1A2 MTCP1 SHROOM2 DGCR8 PDRG1 BMPR1A
TMEM229A AP1M1 MACROD1 NUTM1 TMEM139 HNRNPU GPR160 FAM185A RANBP1 ORM2 H4C3 ZNF616 NFX1 SAP30L MATN2 NAA80 MAP3K13 LPAR5 KIF18A PDHB OLIG3 RPL13A ESAM ZNF331 ZFP1
IPO9 DGUOK HSPB6 GSTM5 COL18A1 TECRL ZNF124 ZNF385B ZBTB6 SOX5 ZNF780B CFAP100 MALRD1 TMEM229B UXS1 TMEM167B DHRS3 TIMELESS ZCCHC13 RNF5 UTP15 HSPA4L ZDHHC13 HPSE2 NGEF
TMEM243 ZNF358 PPCDC MRPL48 BANP CERKL FSAF1 CLN6 DRC8 ALMS1 ZIC3 LPAR2 RHOQ GAD1 BCL2A1 PSMA1 SEMA4C FGF12 TOMM34 NR4A3 DCST1 DHX8 KCNH7 ZBTB44 ZNF70
GARIN1B ELAC2 KCTD3 SEMA6A SCGB2A1 MYCBPAP SH3GL2 C2CD4B SIRT5 LMNTD2 AKR7A2 MYO1G NPHS1 PSRC1 NTRK2 CXCL3 ADA PCSK1 PIGT C19orf18 NME9 ADIPOR2 ZFPM1 CSRP2 SCN1A
MYH10 CPOX BUD31 CWF19L2 LYRM7 SWI5 SERPINB7 DCTPP1 H2BC15 E2F8 R3HDM1 RFC3 EXTL2 PRKAA2 WDR81 DPH3 GTSF1L GTPBP1 ACADL HOXA7 CXCR2 THUMPD2 B4DNW2 ARL11 SOX8
BUB1B RASA4 PVRIG TUBB4A IFI44L ASXL3 CCDC8 AKAP11 TTLL1 CEP55 CRKL SCTR ARHGEF37 ANKRD29 NEURL4 GNPTG MACROD2 SLC10A2 KLHL18 VEGFD DIP2A TPH1 OR51Q1 PDK3 LSM10
ANKS1B SSH1 STK17A CELSR3 MED29 INTS1 RAI2 CKAP2L KCNMB1 DPM2 PER2 RBMXL2 C21orf140 HK1 NR3C1 IGFL2 TTC21A PCDHB12 LYPD5 HDDC3 CDK14 CALM3 CYP4F2 TIMM22 NAPEPLD
CUX2 PRPF38A PYHIN1 ETV3 LRRK2 TOM1L2 MAFK U2AF1 AGBL2 SPARCL1 NEUROG3 VARS2 GSTM2 PTPRR MOCOS LHFPL2 RAD21L1 APBB2 EFNB2 DYNLRB2 VPS9D1 RSPH10B2 LRRC46 C12orf43 SP3
RPS28 RNF187 GSK3B RNASE11 LEMD1 CDS2 ATP6V1E1 HOXC10 CALHM3 THEMIS DES ACCS ANKRD39 PEX5 NTN4 DHRS12 EXOC6 OTOG TYMS FOXO1 ANXA9 DSCC1 CD72 GABRG3 TOP1
THEMIS2 TMEM254 ZNG1F STXBP3 TNFRSF21 MED27 GSTK1 TEKT1 PRKRA DPT PIGB ZNF248 FOXRED2 DDX60L LRCH4 EMID1 PROM1 SSR4 ATOSB MFF SHE OR51J1 TMEM161B TMEM232 IMP3
BROX SLC35A5 CLUH EIF2B3 ATP1A4 CXCL1 ORC5 NUDT18 ZNF787 HOXA4 CHST3 POSTN HTR1E KLHL5 F2Z353 SEC61G GK2 TSPAN7 EFTUD2 PLSCR3 PSMD3 MPL NDRG3 XCR1 CABP5
RSPH3 SLC7A1 BBS4 ENO2 PHF10 AQP1 OMG FAM186A ERAP1 PARP4 RPS6KA4 DOK2 SPEN GTF2F2 CLVS2 CCDC102B MTDH MICAL3 NDEL1 ERCC4 ACAD9 ACER3 CFAP276 ZNF530 SIRPB2
GZMB VWA5A EHBP1L1 LRRC36 MUC20 GLIPR2 CCDC144NL KCTD1 NOL9 ITM2B OSGEPL1 COL20A1 GIP LOXL4 BCKDHA METRN LRRC70 UQCRQ GPRIN2 ADAMTS13 PPP1R36 EXOG FABP6 MTF1 FRAT2
ANKRD61 IGSF8 DDAH2 MNT PLOD3 HRCT1 BEND5 LINC02089 SHOC2 PNRC2 FCHSD2 CD320 LCMT2 TRMT10A PRPSAP2 YA011 CRYBG2 C6orf47 FOXO4 CHN1 CEP164 ZMYND8 SLIT1 APC ASPHD1
ZNF177 BRPF3 E2F5 USP10 GGA1 PPP1R16A FMO3 TREX1 TMEM64 TCTN3 L1TD1 SPINK4 Q6ZP70 ZNF398 ANKH KRT9 NANOG LOXHD1 IFITM1 ANKRA2 PAH RNF14 BLVRB P3H3 GPD1L
LSM3 CPT1B CREB5 AR PLA2G2C TNRC6C SLITRK5 BACE1 PLCB2 CORO1C GPR150 RFPL4A IGSF9B TBC1D31 TXLNB LYRM9 LCP2 LINC01555 NBEAL1 SIGLEC10 ADSS2 CEACAM5 H2AC21 CLN3 MARCHF10
WDR83 RTF1 TOPORS TAF6 F5H697 OAS3 CDKN1A IFNAR1 SYNGAP1 UBE2B UHMK1 ELK1 MIMS2 SMARCAD1 MYO1C ZNF136 KCTD19 MICU3 ZNF862 RTRAF TMEM63C CIB3 GNA15 SLC48A1 MEGF6
NECAP2 PRSS8 GYPA RBM39 NOTCH2NLA RNF113A DSG2 TMUB1 FEZ2 MDN1 UBD IER3 ARMCX5 WBP4 SESN2 SNAPC2 PPARD CYP4F12 DLX2 ZNF384 CDH6 TMEM79 B5MCZ7 NEU3 METTL26
STX12 EDRF1 S100A3 ERCC8 IL18R1 EXOSC7 GRK3 KCTD21 ADAM17 DPAGT1 TP53 FAM3A ZNF875 C1orf50 LRRC8B TAF5 ZNF683 GJC1 CHMP2A MEIOC ZNF407 ADARB1 ZMYND10 CDC42SE2 SNX2
SFPQ SNRPN DLL1 GYG1 ZNF646 BMP4 NAMPT IER3IP1 HRNR PAM GGT2P PDXK CHMP6 SUCNR1 PATL1 RPH3AL PRRC2B C18ORF21 CYP4V2 ZNF709 RWDD1 TCP10L2 MIEF2 CARNS1 TBCK
SYNGR2 C4orf36 MT-ATP8 LAMA1 MRPS23 RAG2 SSRP1 AIF1 SLC44A5 FZD6 FKBP3 HDAC2 UCMA TBX10 CUL5 HDLBP H2AZ2 LNPK CFAP53 RPP14 HMGCLL1 OAZ2 PIAS3 SLAMF1 L3HYPDH
EIF2D NBPF6 CDKN3 KRT76 UBE2I MSR1 XKR9 HDAC8 C16orf89 PSMG1 TXNL1 ADAMTS14 ACKR1 MICU2 CLK3 CRK HSPA14 ACOT4 ADARB2 PTCH2 EEF1AKMT1 RBL1 HNRNPK CIMIP4 TAF4
FAIM EFCAB14 MARCHF8 ZMYND19 KMT2E PTBP1 KRT222 KANSL1 ZNF345 GNAQ SYNGR1 MTA3 ING1 ADRA1A LHX1 KCNJ14 IPO7 PMVK LZTS3 DYDC2 PCDH20 LIN54 TMEM70 TIMM10B RUFY1
HES7 RFC5 CCL8 CPLX2 CUTC GDPGP1 ATP2B2 PCP2 ACOT8 NPY1R Q1AN28 MAN2B1 SHISA5 TRAF6 ANKRD31 CARMIL1 ZNF207 PLK5 TAPBP PIP4K2C H3C4 PCSK7 LENG1 UBTD1 TP53INP1
TNFRSF12A USP44 CPT1C ICA1L ZFAT SRPX2 ARHGEF39 ZNF675 PBDC1 PPP6R3 MYBBP1A FAM163A SH3BGR STX11 PPFIBP2 RASGRP2 SLC16A11 XKR7 FOXG1 SF3B1 TCAIM SGCD TCF7L1 CDS1 SOWAHC
CPSF1 DERA ZMYM1 GALNT14 TTC1 NFKBIE C2orf42 TRIP6 RNPEP TELO2 LPCAT1 ZC3HAV1L COG5 FERMT3 CTNNA2 CCDC122 MYCBP2 ZFP2 GPN2 KLF10 RCBTB2 PRSS3 UBE2C TLE4 ABHD15
HABP4 BMS1 GZMM SUMF1 MAPKAP1 KCNA5 ZFY POTEF ZNF629 DNAJA1 ETAA1 IRF8 XPA PSMG4 MIA2 MTNAP1 CCNT2 DNAH10 KLHL20 MDM4 PRKX CLHC1 KRT18 MRAP DYM
UMPS TRAF3IP3 ZNF138 HSD17B12 CSE1L CAPN11 ANO6 DNAJC11 EIF6 MSS51 RRAS PPP2R2D SPACA9 USP34 CD8B MXD4 KCTD14 BCAT1 OR8S1 PLEKHS1 EGFLAM MYL6 MEIS2 NBPF4 PRODH
LRRC14B C1QBP NTRK3 DNPEP ZNHIT2 GTF2H1 SNX1 CLEC14A IRAK1 VCPKMT VWF ZNF419 ACAP2 LACC1 NOP16 ALOX15 ATP13A2 UBE2D4 PPP6R2 ZNF185 PTPRN GAL3ST1 CCL18 NRG4 SCGB1C1
RCOR2 TMA7 FXYD2 VPS26C SOD3 CASKIN1 SMAD6 ANO10 TBC1D32 TXNRD1 FCGR3B TRIM42 NFYB LTB4R TXNL4B ENC1 IQCF5 ZBTB21 EIF1AD MYL12A ADCY10 MTRFR ANKEF1 ABCE1 PLEK2
SLC25A23 ARFRP1 SIGLEC8 GATM LYSMD4 DDT SPANXN4 MAPRE2 SULT4A1 B4GALNT3 RPP25L IL5RA TSNAX SDHB TMEM11 RANBP3 FGF18 SFRP5 TIMM23B TRIM52 BIRC2 CNTNAP4 VASH1 MAP2K7 PAF1
ANTXR1 WDR93 TXNDC12 SLFN14 SNF8 SNX20 SPHK1 OR2C3 SDF2 SCRIB GTF2E1 THY1 VWCE KLRC3 PLAUR FAM187A C1orf74 SERINC3 DKC1 UNC45A MCFD2 FGF5 LIPN SIX1 TOX2
TUSC1 CARNMT1 HP1BP3 SLC24A4 SLFN12L VMO1 AC145205 CFH RFX5 MGST1 FBXO2 GNG2 ZNF362 ABHD12 NOD1 ULK4 POLM ST14 WDR18 CNOT7 LDLRAD4 SNX5 C20orf144 NUDT5 ACLY
SCIN H4C11 TFEC CRYGS C5orf58 GNG5B GBF1 UBE2J2 RBFOX1 MIER3 SLC35D4 SLC18B1 IGF1R QSOX2 RBMXL3 PEX14 MACIR BOC POLE USP17L13 PSMA7 VEGFB BUD13 LINC02871 PCCB
PPP1R3B ENTPD8 WT1 KANK2 ABLIM2 FUT6 NRN1 MED4 NUP214 ZNF609 Q6ZRK0 PCDH17 CTNNB1 CTDP1 TTC38 UBE2J1 KIF21A ZSCAN32 PPP3CA RABGGTB NALF1 WASH4P RASSF3 MIS18BP1 DNAJC10
ADAM22 RRM1 SH2D1B RNASEH2C CRELD1 RSRC2 RBMS2 USP17L15 PTAFR SORCS2 CLGN SORCS1 HYPK ATP11AUN CEND1 OGT TIGD6 ARMC5 NSL1 ZNF587 STIP1 ZNF678 ACOT2 C9orf85 MCF2
GGT5 DNAAF8 CCT6A TUBG2 CYP1A1 B1AKH7 RANBP3L CHGA AP5Z1 NUP88 CLIC2 DTNB KIT DLX4 SFTPD ERMAP RAI1 BAD TET1 STK39 KRTAP23-1 OSMR SLC11A1 SRARP ZNF672
TLN1 TBX21 PGAM4 ALKBH4 LYNX1 KMO YQ037 H4C8 RGPD4 WDR54 ACTMAP KRT3 CBFA2T2 GDI1 FAM217B CMAS SLAMF6 TCEAL4 WDR55 E2F1 ZIK1 KRTAP22-2 TUB DHRS11 MAP3K10
TAF9 PMCH CKMT1B PCCA LRRC53 BCL11B METTL2A MYO5B CRCP ZNF846 DZANK1 CD151 ZGRF1 SNX8 ZNF783 TRIM14 CAPG PSPC1 SLC26A4 MEIOSIN SIAH2 RAB36 PPP1R12C CATSPER2 NEO1
IL36RN HYAL1 MT4 SLC19A1 PLS1 TPBG ZZZ3 DOCK8-AS1 ZNF441 DIRAS2 CELSR2 WDR77 OGFOD2 SHF CAD PIN1 B8ZZY5 HGH1 KIRREL3 TMEM176A CPLANE1 DNMBP PLEKHA4 FASTKD3 BRD3
NIBAN3 ZFYVE27 ZNF593 PLEKHJ1 POTEE CCNH TNIP2 DHPS FAM216A NSMCE4A ISG20 ARHGAP1 TMEM72 CWC22 FAM174B NAT10 TTC39C EXO1 TNXB MSI2 TEX13B U2AF2 TPD52L1 EDIL3 RTL8B
ITM2C CCDC15 CDC50A MTSS2 ADGRD1 CNPY2 XAB2 C5AR1 RRAGC B4DLE8 MAN1C1 ZNF653 AK1 MARCHF2 STAU1 CCDC47 ATF1 TMEM126A LPIN3 HYAL4 FGF14 CCNY ZWILCH IFFO1 ARRB1
IGFBP1 ABCA2 KRT19 ARHGEF28 OCRL MTHFD2 TDRD1 LRRCC1 TM6SF2 BMP2K PJA1 PKP2 HGS ETFDH MEIG1 SIM2 ZC3H7A PLA2G7 ACD HDGF TNK1 STBD1 RPL15 UBE3B BLTP1
COG3 CTTN ADIRF MLST8 ECE2 ABCG1 CLEC4F XCL1 ZFHX3 KIAA0930 PARK7 LRRC10B ERLEC1 SDS GLB1L3 CRYM ALDH4A1 FCAR TUBB1 GMEB2 SWAP70 NODAL CTNND2 RNF40 SLC35E2A
ACMSD MTM1 RELA SUMO2 DRP2 SDF4 TAFA5 RPL7L1 BCAS3 EMP3 TMEM258 SRPRA HES4 TGFB1 BLOC1S3 DDB1 GALK2 BTBD8 ST6GALNAC6 PDZK1 CNGB3 TMCO1 LIMCH1 DCD LOC101059935
TEAD1 APTX LYPD6 CFL2 SDHA INSR MARCHF7 COQ7 IKZF5 PKNOX2 MBL2 SIRPD PKN2 ZDHHC6 MAP4K4 TSHZ3 SETD3 MYB CNOT6 ADNP2 SOAT1 SPCS2 NAXE PCTP ATF2
SIAH1 SNRNP25 DYRK3 KNTC1 SLC10A7 ATP6V1B2 KHDC3L TNIP1 LRG1 TTR PLD6 FASTKD1 EI24 FCHO2 DDX49 DNAJB12 HMX3 TAF5L SLBP CCL20 MGAT1 SYAP1 POPDC1 BCDIN3D CATSPERZ
HECW1 ELP5 AMIGO3 KASH5 LIN28A CZIB NAT16 MINDY1 SMAP1 ERP27 SESN1 CENPBD1P SOCS3 UBE2Z GAPVD1 BCAS1 CCK VAMP1 RPS29 OGDHL DISC1 CTSH BSDC1 THAP4 PCK2
KIF16B PICK1 CCL28 OXNAD1 ATP8B1 TSBP1 HRH1 TFAM CTNNBL1 CNOT9 ZPR1 EXOSC8 MT1A CENPA CNTD1 GHR HPDL CXCL16 OTUD1 KLHDC9 YIF1B INPPL1 NABP1 ST6GAL1 MBD4
TTC9C PRRT1 EP400 CBLL1 SLC66A3 EIF2S2 PIP4P1 MAGEB16 SYNJ2BP COQ9 CNST RIOK3 LINC01590 EXOSC9 NAB2 SLC23A3 UMODL1-AS1 PPM1K ZSWIM9 PFKFB2 CFI RNLS OBP2A EFCAB3 SCN10A
DDX41 ZC3H11D TMEM200C PTPN12 COPS2 PDPK1 HAAO GIPC1 PPM1A OAF AGPS CHERP SYNPO NBPF12 ZSCAN31 LAIR1 BMPR1B RAB3IL1 DAG1 TCL1B DROSHA PIBF1 RANBP2 KPNA4 IKBIP
RIMS1 FAM184A ZFYVE9 MED13L RANBP17 SYTL5 TMEM150C ZNF836 HES1 PPP2R2C TCF3 ANPEP RAB7A GOLPH3 CSNK1G2 DCAF16 PLEKHM1 HECA NEMF ABCC5 DHRS7 ITPR1 PTK2B SAMHD1 ANKRD44
PTGFR OCIAD2 VMA21 TNS1 PKD2L1 MED20 DGAT1 TEKT5 PKP4 WWTR1 PCYT1B SLC25A43 TTYH2 PKIB RXRB ZNF417 ODF2 ACOX1 SF3B4 ZNF786 FGFRL1 CLRN2 EAF1 RAB5IF CD79B
CCKAR DPP8 LINGO3 DYNC2H1 MDH1B CLMB HACD3 TMEM86B PDCD4 ARHGEF2 SYTL4 LLGL2 CEP170B AARD UBOX5 MACROH2A2 GSX1 KCMF1 COQ3 TGIF2LY EIF2S3 C6orf120 NPR2 SERF1A HRG
FBXO32 PARN DHX36 CLTA CCL24 PTPN3 TECTA MTMR2 GOLIM4 CPNE1 PRAF2 ZNF200 GYS2 NPIPB7 WDR4 GCNT4 IL1RN FAM13A ARHGAP36 PSME2 IFI27 NUDT22 NFATC3 UBR3 KIAA1549
ORMDL1 GBA1 CHTOP ALPK2 RPL4 PTGER4 GLYATL3 KRTAP20-4 CIMAP1A ADPRM CASK SFSWAP MGAT3 DAAM1 VIM AFF3 SEC14L3 SPINT2 KRT33A NTNG1 VPS18 GNB3 ST3GAL1 PRDM8 TUBA8
HSD17B7 GLI1 TRPC3 SHPK BTD SAMD9L PCMTD1 KNCN MZF1 ZDHHC12 IQCJ KRTAP24-1 PPOX TMX2 HTR3A GPR61 COA1 NCOA5 TAF6L GDAP1 C11orf21 FIZ1 BCL2L14 MAPKAPK2 ACTL7A
FBLN2 DCAF17 GSAP RMP64 ACADS TMEM183A PRKD1 STAT1 FANCF RBM24 MISO1 FRG1 HDAC11 ACTBL2 DISP3 TNFSF10 GGACT TLE2 MPHOSPH8 VTA1 GLRX WDR26 PLEKHG6 SCARA5 LDAF1
COA7 NDUFB2 RGMA SCARB2 SELENBP1 UPK2 PXDNL KLF13 ZNF595 ANKRD62 ZNF273 SH2D3A ZNF570 MRPL11 ZFPL1 TULP3 SACK1A CISH IVL ZFP36L2 PTGES APOC3 TXNDC11 NT5E EDC4
ATP7B SLC19A4P MLF1 TCEAL7 BCAS2 DGAT2L6 IRF2BP1 KLHDC8B ZNF627 DUSP12 MASP2 RPS9 KLC4 PPP2R1A CALR IQCB1 ZNF57 TARM1 LDLR SUCLG2 KCNF1 HOOK2 ZNF408 ALG8 PLXNC1
MAOA TAF3 PDPR FLT3LG ADGRL1 GABRA6 UBA6 PKM TMEM184A CRYZL1 MRPL54 HSD17B13 MPHOSPH10 GALT WIPF2 SLC29A3 PERM1 DVL3 P2RY8 POMZP3 PTOV1 ERO1A WDR25 GAPDHS RBM43
NME7 CENPV PSD PIK3R4 POLA2 SLC39A8 TMEM144 FOS SORBS2 SFTPA1 PEX26 GPC6 TSPAN3 XRN2 C1QB NDUFA6 NHSL2 FLACC1 MTRES1 G5E9X9 TMEM50B ZNF182 FBP1 KIAA1586 EIF5
SBDS MIF4GD GAA PDZD9 RMI1 CDC37L1 ZNF232 MANEA H4C9 UPF2 DRG1 HEATR5B GNG7 SAMD3 ADAM12 CD200 RAB30 INSC INPP4B MLLT3 MST1L TXNDC5 PRPF40A SPINK7 DNAJC6
RAP1GAP PCIF1 TLR3 POT1 CXCL13 DNAH9 FBXL5 UBAC2 TOGARAM2 KBTBD11 C16orf46 ACTRT3 LRRC42 TSN PGRMC2 HDDC2 GABRA1 IMP4 ARL14 LRIG3 HNRNPM PRR15L C19orf47 FLI1 CFAP300
BHLHE22 TMEM167A ELOC TMC2 SLC31A2 PRDX4 CASP7 GMDS RUFY3 MFN2 TNFRSF19 OR6M1 SMC1A EVI2A RRP36 FHIP2B TRIM73 BCKDK TIPE1 NPAP1 SIMC1 CABP4 RPS6KA3 MARK2 SERPINB6
CPNE8 SPRTN UTP6 WASHC5 SHISA8 ZNF580 ZKSCAN4 WRN P4HA3 ERP44 SEC22A IGF2R RHBDL2 PRPF8 CEP68 SDHC MTFMT OTUD3 PI4K2B RC3H2 ETHE1 SELE TDRD3 BTN2A2 MPC2
EME1 DENND3 KTN1 PIGM RREB1 DOCK3 ZFAND6 MT-CO2 TMEM26 SEC23A ARID4B FTSJ3 NRG1 OGG1 CELF5 DCBLD2 COX7B ZNF317 SLC16A7 RAB40B TMEM181 IPCEF1 H1-10 LCLAT1 PRSS50
TATDN3 KCNK6 PIP4K2A METTL1 VARS1 HMGXB3 SGTB USP12 THUMPD1 ASPSCR1 SH3BGRL2 ZCCHC14 CSH2 DHTKD1 GULP1 RPS4X FOXK1 ZNF181 WARS1 PLEKHA6 ITGA1 PPP2R2B FAM222B ZNF160 ABCG4
Q8NAX6 F13B CHID1 IDI2 DENND2D ELAVL2 GAS7 A4D104 CCT7 ZBED8L ZFP69 TMEM87A TMEM123 TXNDC15 LEF1 NAF1 ANKRD11 CTR9 PDC PROCR GAREM1 RAB34 ATP2C1 RAD23A CDK5RAP1
UBASH3A ORAI2 CD274 BOD1 OR13D1 C1orf116 FRMPD3 SYNE2 MAPDA RBM8A ERMP1 MRPS35 FNDC10 ICAM4 AC002321 CGREF1 DYNC2I2 TMEM52 PRXL2C SKIC8 DDX56 RDH16 MYCL SIRAL2 SLC9A7
LDHAL6A NPDC1 PPP1R14C ADAMTSL5 MCM6 SLC6A6 NPLOC4 COL4A3 PACRG DHX16 MAP1A A2M NEMP1 PPIC LRRC39 TLL1 UCKL1 MTERF1 NR1H4 KLK3 NSMCE3 ZNF69 KLHL28 BIRC3 KCNJ5
EMSY HDAC4 TNFSF18 CAPZA1 ADAMTSL2 KCNH4 BDH2 NADK RASA4B CHRNB2 FTH1 ABL2 ATAD2B UCP1 LIPF LAMP1 RASSF9 LYSMD3 APC2 UPP1 ESRP2 RBM15B FLNC CD2 DMAC2L
FRS3 GTF3C4 LRRC63 CREB3L2 TNFRSF17 C1orf115 ENG GTF3C3 KRT80 CFTR SAMD10 TXN2 TMEM106B CSMD2 PLEKHG3 ZNF558 KCNN2 BTF3 NCBP1 ANKRD35 STRIP1 ADGRE3 MCM3AP SHROOM4 RAB25
TRAM1 CCDC63 ZDHHC11B ZNF717 HP ZNF45 PHF5A HYLS1 PTGES3L-AARSD1 COG1 SHROOM3 LURAP1L ZDHHC3 EDN1 KRABD3 VTI1B PLCD3 MED19 KIF5A CDH1 YO026 CPSF3 DDX5 SNRNP40 IAH1
TNPO3 DNAJB8 DRD5 SLC1A5 BHLHE41 GRK6 PLEKHA2 RAB6C CPE REXO1 MED24 PGA3 GNA14 TSPAN32 BCL3 RTL9 TWIST1 BMP7 KRTAP5-4 TMEM184C TMEM266 ZFP14 RIT1 MLH3 I3L0F6
MT2A NEIL3 COX14 CCR2 ETV6 FBXW7 CHD4 FKTN DLAT ADAMTS5 TRIM8 GPHRB CORO2B ARHGEF25 LFNG ZNF831 PLA2G4F TRIM51 M6PR RALGAPB SPATA21 SUSD6 LRRC32 ZSWIM4 CNTN1
RBM5 SLC7A7 ING5 LRRFIP2 NNT RPL10L ADAM8 RASSF2 CFAP210 FLT4 ATOX1 FOXQ1 RUNX1T1 SFMBT1 LRRD1 ALDOA KIF26A SCAMP5 MKLN1 CIMAP1B VGF BBS5 UFC1 FKBP1B NSMCE1
NTN1 MAT2B COX6C IFT25 MAML3 STARD4 PILRB RIMS3 AKAP7 FIG4 GGPS1 CBX5 PAFAH2 ZCCHC7 SAXO5 PLP1 SSU72 MYL5 LUC7L2 RTN4RL2 KCNMA1 ZNF696 CERS5 FANCL REG1A
RBM23 SNX17 DMRT3 SCARF1 GUCA1B CDC73 SRXN1 ZNF484 BRCA2 THBS1 ABCC12 WNK2 ECRG4 CCM2L CLDN1 RBM12B P2RY1 CSPP1 KCNN3 GGTLC1 TNNI2 FBXO31 DBI TRAFD1 ALG12
RBBP6 HSPB7 LRP2BP DLX6 ELOB RAB11FIP3 PGM2 SHANK2 F8WDT6 METTL21C LMO2 METTL18 BPIFB2 SIGMAR1 KIDINS220 POU2F3 GSK3A INMT ELOVL3 EMC4 SRRM2 SLC1A7 NAGA DNAH11 SDR16C5
PSMD11 ALG2 ACTA2 AKR1C2 IL17RD GLP2R GDF5 EMD DIDO1 KBTBD3 TTPAL LRR1 GGTLC3 RAE1 BCOR FERMT1 GPATCH4 CPA5 ZFP82 GTSF1 MRPS28 DLGAP3 CKM DDX6 RNF38
TRIM61 FOXH1 KHSRP DENND2C ZZEF1 LRCH1 KLF3 KBTBD12 KLRB1 FBXO36 ADK PTTG1IP UQCRC1 RHNO1 NOL8 KLRG2 C20orf202 CENPT TINAGL1 RUNX3 ESR1 PGBD1 CYBRD1 UCN NBPF15
P2RY14 FGFR1OP2 WDR33 HIF1A GPR139 DESI2 SLC35B3 GRID2 RBMS1 TMEM108 SH3KBP1 TRAF3 IFT57 FOXRED1 OTULIN HNRNPD GEM CALCR BRD8 RNF24 SMAGP DUT GTF2A1L NAP1L4 RESF1
ZNF66 ALB TLCD2 NDUFS2 PRRG1 SPINK5 GSTM1 ARMC8 ENKUR ZNF395 SLC15A3 KCND3 KRTAP5-2 DLST SH3BP5 MARCHF4 PTGS1 ACADM GALNTL6 MRTFB TEX2 RAB23 PELP1 HENMT1 FUT2
DYNC2LI1 GLE1 EPB41L4A SERAC1 IGDCC4 SDK2 YIPF7 APOM SF1 MINDY3 FGF3 GPCPD1 DDX59 MEGF11 CALCA NKX2-8 APOL5 C16orf78 KDM3B NUDT15 CD1C HEXIM1 BTNL8 ATP2B3 SRSF5
CARD16 MAPRE1 YY1AP1 DAOA ZNF559 SPC25 CREBL2 GAGE2B C2orf66 REG3G GPHN DHRS13 RPS16 ALDH1A3 RHOBTB2 S100A2 SLC2A7 SRRM4 SUPT3H SMIM11 TLE6 TMEM119 AIRIM SPAG9 LARP1
TGFB1I1 RHOA LRRK1 MSRB3 AMER1 ZNF775 MDGA1 B4DH84 QTMAN WDR12 MAP3K5 UFSP2 SLC25A45 RBM15 CAPN3 SPARC BLVRA EIF4EBP1 ALKAL2 EYA4 GOSR2 ARHGEF16 MOGAT3 HAS3 POLR3A
RPS12 FUT1 LRRC28 FREY1 C1S AURKAIP1 MMS22L JPH2 ZNF485 CREM CD276 AGPAT4 ABHD16B ZSWIM8 BCL2L11 KITLG POTEH NUP93 ATP7A ZHX1 SEC22C NCAM2 TPD52L3 FAM3D HCN1

Set: Lung
